# MAFF (MAF bZIP transcription factor F)

Organism: Homo sapiens
Source: ChEA3, GTEx co-expression library
Content: the 300 genes whose expression follows the factor's most closely across GTEx samples

Co-expressed genes (300):
NFIL3, FOSL2, DCUN1D3, SERTAD1, RELA, CHSY1, CSRNP1, ZBTB21, RNF122, CDKN1A, SDE2, CEBPD, PNRC1, EVA1C, GARRE1, GADD45A, ARID5B, HBEGF, GADD45B, KLF6, JUNB, NXT1, ARID5A, TM4SF1, NR4A3,
ITPRIP, NEDD9, SPSB1, SIAH1, C11orf96, SPRY1, SNX9, CCNL1, BHLHE40, COL4A2-AS2, RAB21, ZFP36, LATS2, GPR4, SOX17, MEDAG, PPP1R15A, SNORD10, MAFK, TGIF1, LRRC32, MAP3K8, ARL5B, ERG, PPRC1,
LIMS1, ARV1, LINC01265, COL4A2-AS1, LIMS1-AS1, ABHD10, ADAMTS9, PLK3, CHD1, PEX11B, GJA4, MAPK1IP1L, RAP1B, ATF3, WTAP, RBM7, PSME3IP1, KLF9, APOLD1, ITPKC, AFF4, SNORA48, PRXL2C, CEBPB, CSNK1E,
ADAMTS1, SNAI1, RBMS1, SLC19A2, PER1, STK3, HAPLN3, TIPARP, PICALM, ELL2, SRSF3, SEC24B, SNORA1, PIGA, RNF217, CTTNBP2NL, PTPN12, PXDC1, SERTAD3, TRAF6, SNORA27, ZNF548, SNORD21, DUSP1, SNORA70,
SKIL, CLEC1A, TSC22D2, FAM241A, ADAMTS4, RBMS2, RBMS3, ADGRL4, CH25H, SLCO4A1, PPP1R15B, SMNDC1, MLST8, MYC, PDLIM1, USP36, ZNF460, PML, TMEM255B, PLEKHG1, LINC00222, ETS2, STOM, MMRN2, SNORA52,
JUND, CD93, DLC1, TBC1D15, HECA, JUN, KCTD20, OSMR, VPS26B, MIDN, SWAP70, MYCT1, DLL4, ESYT2, NAPEPLD, AGGF1, GEM, SLCO4A1-AS1, SOCS3, VGLL4, TCF7L1, SUGP1, ECSCR, MAML2, KBTBD6,
L3MBTL2, NFKBIZ, PIM1, EVC2, CCNH, RLF, SERPING1, RBM4B, ACKR3, ABCB8, CCN1, LMNA, PDPK1, PPIL4, MID2, FAM217B, ANGPT2, JOSD1, ZCCHC2, BMP6, SIRT3, TRIP10, HIPK3, CLEC2B, IER3,
SPRED2, DCAF7, KLF11, GATD1, TICAM1, KLHL12, BTRC, RNF170, YAP1, ATXN7L3B, NFS1, IL3RA, IQCE, ATF7, C1QTNF5, INHBB, SLC25A32, IER5L, EHMT2, NAF1, THBD, NUDT16L1, SNORD46, IFT70B, AEBP2,
ARHGEF15, SPHK1, IL15RA, NR4A1, RABL6, ROGDI, ESAM, ADAMTS9-AS2, DIAPH2, CBLB, SRPX2, SMURF1, TMEM161B-DT, KDM7A, SAV1, ALMS1-IT1, CTBP1, ZBTB16, MED30, CDK2, SLC2A11, NPR1, TMEM229B, FOXRED1, KCNE4,
SNX33, EMD, SMG1P3, RHBDD3, ETF1, DDX21, ANKRD37, SOX7, SPATA2, EBF1, ANGPTL4, MMP19, RALGPS1, PTPA, SKIDA1, LMCD1, RASSF1, PLEKHG2, FTX, GSPT2, SOCS2, DEPP1, LAMC1-AS1, FBXW4P1, MOCS1,
SMAD7, LANCL2, ELP6, CBX5, SNORA66, NNMT, ANO2, PITRM1-AS1, FAM169A, MKKS, SPRY4, TAMALIN, MIDEAS, JRK, STAT3, KBTBD7, NFKBIA, KLHDC10, MRFAP1L1, LRRFIP1, NFATC1, SLC35B4, EPS8, ZNF671, SNHG15,
NCK1, MYH9, PCAT19, CPNE8, SPHK2, ITGB5, ARNT, SNHG12, DIPK2B, COA5, FOXO3, SH2B1, COL4A1, BCOR, NGF, CCDC106, WHAMM, KIF3B, FAM110D, BMP2, NF2, KLF2, RHOB, ATP5IF1, TBC1D13
